Gene set: MP_ENLARGED_MESENTERIC_LYMPH_NODES
Species: Mus musculus
Database: MSigDB 2026.2.Mm, Mammalian Phenotype Ontology
Description: increased size of the lymph nodes located in the mesentery, of which there are 3 classes: ileocolic, juxtaintestinal mesenteric, and central superior group
Exact source: MP:0008466

Members (19):
Birc3, Bpi, Cebpb, Cyp19a1, F2r, Ifng, Ikzf1, Il2, Il6st, Lipa, Ppp2r5a, Prkdc, Rcbtb2, Rnf128, Ryr2, S1pr3, Smad3, Sphk1, Tlr4
